Organism: Rattus norvegicus
Source: Alliance of Genome Resources disease annotations
Evidence codes: IEA electronic annotation

Associated genes (2):
- Cdc14a (cell division cycle 14A): implicated via orthology, IEA based on CDC14 (Sce), CDC14A (Hsa), Cdc14a (Mmu)
- Cdc14b (cell division cycle 14B): implicated via orthology, IEA based on CDC14 (Sce)

Disease: autosomal recessive nonsyndromic deafness 32
An autosomal recessive nonsyndromic deafness that is characterized by prelingual onset with severe to profound, stable hearing loss and male infertility in some affected men that has material basis in mutation in the CDC14A gene on chromosome 1p21.2.
Identifier: DOID:0110491
Synonyms: autosomal recessive deafness 105; autosomal recessive deafness 32; autosomal recessive deafness 32, with or without immotile sperm; autosomal recessive nonsyndromic deafness 105; AUTOSOMAL RECESSIVE NONSYNDROMIC HEARING LOSS 32; CDC14A-RELATED CONDITION
Parent terms: is a autosomal recessive nonsyndromic deafness
